Gene set: mir183
Species: Homo sapiens
Database: Harmonizome dataset GeneRIF Biological Term Annotations
Set type: biological term
Association: gene-biological term associations from literature-supported statements describing functions of genes
Measurement: association by literature curation

Genes (11):
- PTEN (phosphatase and tensin homolog)
- DKK3 (dickkopf Wnt signaling pathway inhibitor 3)
- MIR155 (microRNA 155)
- MYC (MYC proto-oncogene, bHLH transcription factor)
- SMAD4 (SMAD family member 4)
- EGR1 (early growth response 1)
- LRP6 (LDL receptor related protein 6)
- MIR146B (microRNA 146b)
- MIR22 (microRNA 22)
- EZR (ezrin)
- MIR183 (microRNA 183)
